Organism: Macaca mulatta
Source: Gene Ontology annotations
Aspect: cellular component
Evidence codes: IEA electronic annotation

Genes annotated directly (2):
- CDK6: part of, IEA
- CCND1: part of, IEA

GO term: cyclin D1-CDK6 complex
A protein complex consisting of cyclin D1 and cyclin-dependent kinase 6 (CDK6). Cyclins are characterized by periodicity in protein abundance throughout the cell cycle. Cyclin-dependent kinases represent a family of serine/threonine protein kinases that become active upon binding to a cyclin regulatory partner.
Identifier: GO:0097131
Parent terms: is a cyclin-dependent protein kinase holoenzyme complex
